Organism: Caenorhabditis elegans
Source: WormEnrichr library GO Molecular Function GeneRIF
Set type: genes linked to the term through PubMed papers that mention both

Genes (50):
let-7, pqn-41, shc-1, nipi-3, wdr-23, ire-1, hsp-90, ddb-1, max-2, hda-1, svh-2, cdc-37, mig-2, tpa-1, bli-3, larp-1, unc-22, fem-3, jnk-1, madd-3, ets-4, daf-12, kgb-1, puf-8, cebp-1,
daf-16, fos-1, mak-1, mpk-1, ptrn-1, daf-19, dapk-1, glh-1, cul-4, tra-1, atf-7, skn-1, gld-1, mek-1, lin-35, xbp-1, cpb-3, rnt-1, dlk-1, dcr-1, pmk-3, pmk-1, ced-9, csn-5, goa-1

Gene set: mitogen-activated protein kinase kinase kinase binding (GO:0031435)
